# regulation of hematopoietic progenitor cell differentiation (GO:1901532)

Organism: Danio rerio
Source: FishEnrichr library GO Biological Process GeneRIF
Set type: genes linked to the term through PubMed papers that mention both

Genes (9):
calr, cxcl8a, cyp27b1, ism1, rspo1, urb2, vdra, vegfaa, wnt16
